Phenotype: abnormal sulfate level
Species: Mus musculus
Database: Mouse Genome Informatics, Mammalian Phenotype annotations of single-gene genotypes
Description: any anomaly in the concentration of sulfate (sulfur) in the body
Identifier: MP:0020891
Parent terms: is a abnormal mineral level
Child terms with annotated genes: abnormal circulating sulfate level (2)

Genes whose perturbation gives this phenotype (1):
- Slc48a1 (solute carrier family 48 (heme transporter), member 1): Slc48a1<em1Ih>/Slc48a1<em1Ih> PMID:31571584

Further genes annotated to more specific terms (2):
Slc13a1, Slc26a1
